Relations of Homo sapiens IST1 in curated interaction databases, through Pathway Commons

IST1 interacts with ANAPC2 (BioGRID) [PMID 21439932]; AP1G2 (BioGRID) [PMID 26344197]; APEH (IntAct/BioGRID/HPRD) [PMID 16189514, 25416956, 32296183, 32814053]; ARHGAP18 (BioGRID) [PMID 35271311]; ATP6AP2 (IntAct/BioGRID) [PMID 26496610]; ATP6V1A (IntAct) [PMID 21674799]; ATP6V1B1 (BioGRID) [PMID 21674799]; ATXN1 (IntAct/BioGRID/HPRD) [PMID 16713569, 32296183, 32814053]; BAG4 (IntAct/BioGRID) [PMID 32296183]; BCAR1 (BioGRID) [PMID 33001583]; BICD1 (BioGRID) [PMID 28718761]; BICD2 (BioGRID) [PMID 28718761]; BTF3 (BioGRID) [PMID 33644029]; BTF3L4 (BioGRID) [PMID 22863883]; C4orf3 (BioGRID) [PMID 33961781]; CAPN7 (IntAct/BioGRID) [PMID 20849418, 24953135, 25416956]; CCNF (BioGRID) [PMID 36114006]; CDC20 (BioGRID) [PMID 21439932]; CDH1 (BioGRID) [PMID 25468996]; CFTR (IntAct) [PMID 36012204]; CGAS (BioGRID) [PMID 30471916]; CHMP1A (IntAct/BioGRID) [PMID 26186194, 28514442, 32296183, 33961781]; CHMP1B (IntAct/DIP/BioGRID) [PMID 19477918, 19525971, 26344197, 26634441, 33961781]; CHMP4B (IntAct/BioGRID) [PMID 26496610]; CHMP5 (BioGRID) [PMID 33961781].
IST1 interacts with CLTA (BioGRID) [PMID 35271311]; CLTB (BioGRID) [PMID 35271311]; CLTC (IntAct/BioGRID) [PMID 26496610]; DISC1 (IntAct) [PMID 31413325]; DLD (IntAct/BioGRID) [PMID 29128334]; DNM1 (BioGRID) [PMID 35831314]; DSCAM (IntAct) [PMID 35914814]; EGFR (IntAct) [PMID 24953135]; ERGIC1 (BioGRID) [PMID 22939629]; ESR1 (IntAct/BioGRID) [PMID 31527615]; ESR2 (BioGRID) [PMID 29509190]; FAM20C (BioGRID) [PMID 32149426]; FN1 (BioGRID) [PMID 19738201]; FOXA1 (BioGRID) [PMID 30572598]; FUNDC2 (BioGRID) [PMID 33961781]; FZR1 (BioGRID) [PMID 21439932]; GOLT1B (IntAct/BioGRID) [PMID 26496610]; HEY2 (IntAct/BioGRID) [PMID 26186194, 28514442]; HGS (BioGRID) [PMID 35271311]; HNRNPA2B1 (BioGRID) [PMID 35271311]; HSPA1A (BioGRID) [PMID 32687490]; HSPA1B (BioGRID) [PMID 32687490]; HSPA5 (BioGRID) [PMID 22939629]; HSPA7 (BioGRID) [PMID 32687490]; IQGAP3 (BioGRID) [PMID 26344197].
IST1 interacts with ISG15 (BioGRID) [PMID 34599178]; ISOC1 (BioGRID) [PMID 33961781]; ITGA4 (BioGRID) [PMID 22623428]; LSMEM2 (BioGRID) [PMID 33961781]; MAB21L2 (BioGRID) [PMID 33961781]; MAT1A (BioGRID) [PMID 22939629]; MIB2 (BioGRID) [PMID 26344197]; MMGT1 (BioGRID) [PMID 27342126]; MRPL42 (BioGRID) [PMID 33961781]; MVB12A (BioGRID) [PMID 35271311]; NAA40 (BioGRID) [PMID 33916271]; NF2 (BioGRID) [PMID 26549023]; NSDHL (BioGRID) [PMID 35271311]; NTNG1 (BioGRID) [PMID 33961781]; NUPR1 (BioGRID) [PMID 32780723]; OGT (BioGRID) [PMID 32994395]; PDCD6 (BioGRID) [PMID 35271311]; PLEKHA4 (BioGRID) [PMID 31091453]; PRKN (BioGRID) [PMID 35256949]; PRNP (BioGRID) [PMID 36543142]; RAB5C (IntAct/BioGRID) [PMID 26496610]; RAB7A (IntAct/BioGRID) [PMID 26496610]; RIGI (BioGRID) [PMID 32513696]; SLC25A40 (BioGRID) [PMID 33961781]; SNCA (BioGRID) [PMID 36634849].
IST1 interacts with SPAST (IntAct/BioGRID) [PMID 20719964, 28514442, 33961781]; STAM (BioGRID) [PMID 35271311]; STAM2 (BioGRID) [PMID 35271311]; TFG (IntAct/BioGRID) [PMID 26496610]; TIMM13 (BioGRID) [PMID 22863883]; TOX3 (BioGRID) [PMID 32296183]; TRIM67 (BioGRID) [PMID 36215168]; TSPAN8 (BioGRID) [PMID 33961781]; UBC (IntAct) [PMID 26496610]; UBQLN1 (IntAct/BioGRID) [PMID 25416956, 32296183]; UBQLN2 (IntAct/BioGRID) [PMID 32296183]; USP47 (IntAct/BioGRID) [PMID 28514442, 33961781]; USP8 (BioGRID) [PMID 33961781]; VCAM1 (IntAct/BioGRID) [PMID 19738201, 22623428]; VPS4A (BioGRID) [PMID 26344197, 33961781, 35271311]; VPS4B (BioGRID) [PMID 26344197]; VPS9D1 (BioGRID) [PMID 33961781, 35271311]; VTA1 (BioGRID) [PMID 33961781]; WWP2 (BioGRID) [PMID 35331737].